# DMRT3 human tf ARCHS4 coexpression

Organism: Homo sapiens
Source: Enrichr library ARCHS4 TFs Coexp
Set type: genes whose expression correlates most with the named gene across public RNA-seq samples
Resource: http://amp.pharm.mssm.edu/archs4

Genes (299):
SPATA31D4, JAKMIP2, EPHA4, MFAP2, ZNF354C, FBXO39, TMEM88, PRDX2P4, PSPHP1, RPL31P56, AF277315.13, CFAP144P1, ZNF404, KCTD6, RP11-798K23.3, NR2E1, RP11-795A2.2, RP11-402G3.5, SYT6, CTAGE1, FAM171B, BNIP3P27, FAM217A, RP11-462H3.2, AC069213.4,
PABPC1P3, TDRD9, RP5-860F19.8, TP53TG3F, TRIM42, EIF4EP1, CENPV, CRHR2, FYB2, RRN3P3, AGO1, PRKN, GLI3, AC213203.1, ODAD2, SERTAD4, RSPH14, TP53AIP1, TMEM256P2, PUM2, ADAM18, IFT81, PSG10P, TSPAN18, FAAP20,
HMGN3, RP11-680E19.1, C6orf118, RP11-393I2.2, TMSB15A, TPGS2, AGKP1, STRBP, SYNE2, DNAAF3, BNIP3P17, RPSAP13, RP11-216N14.7, GP9, CCNB2, CCDC74A, HMGCS1, RP11-402L1.12, MID1, PHF21B, GRIP1, RFX3, RP11-274J7.3, INGX, NFIA,
INMT-MINDY4, RP11-527L4.9, LGI1, SPATA31C1, AC005300.5, RP11-325O24.5, CYCSP24, ZNF518A, RP4-682E18.1, RSRC2, ERICH6B, RPS3AP44, RP11-175G14.2, IFIT6P, TSPAN3, REC8, KAT6B, USP51, CDON, ZC3H8, SPPL2C, PHIP, ARRDC3, KCNT2, DHX57,
DIPK2A, MAP1B, RPS7P3, STIL, CCDC8, PRDX2, KCNQ3, RPL18P10, RP11-195E2.1, RP1-153P14.3, OR2H1, FKBP6, SPATA31D1, RIPOR3, PLEKHA5, EMX1, LRRTM4, BAZ2B, CD101, CEP290, MMS22L, ZNF615, CCDC160, COL4A6, MTF2,
SPATA31D5P, CTA-246H3.8, COX6B1P3, DENND1A, RNASEH1P2, FAM111B, RPL23AP34, PAX6, NTRK3, TMEM25, SETBP1, STOX2, FANCL, NDST4, DKKL1, RNF148, DPYSL2, TOMM40L, RP11-351I21.6, ATP5MC1P4, DNAH10OS, PAX7, WDHD1, ZMYM4, MDK,
HMGA2, TLE4, TAS2R13, RPLP1P13, LIX1, LMO3, KEL, MPDZ, RSPO2, GULP1, RP11-162O14.1, PHF10, RP11-149F8.3, SKIDA1, FOXG1, AC007365.4, NBEA, RP11-1109M24.13, ARMC3, KLHDC8B, RP11-1379J22.7, SPAG16, EFNB2, ZNF391, C2orf66,
TIA1, RIC8B, PRKD1, KLK11, ZNF254, MTND4P25, OLFM3, GPAA1P2, MOB3B, PRM2, RANBP6, C21orf58, FZD3, CCDC18, NPIPB6, RPS15AP38, ZDBF2, CDC27P3, STON2, EFNB1, SMARCAD1, RP11-51F16.8, THOC2, DDX18P5, UBXN2B,
LMAN2L, ZNF271P, BOC, BPHL, FEZF2, RP5-1174J21.1, RP5-1163L11.2, AC005477.1, CCDC33, SPATA31F2P, BCRP3, NPIPB7, PJA1, TPBG, HES5, RP11-864J10.2, STARD4, SRGAP3, DMRTA1, RP11-12A20.6, KBTBD6, RP11-462D18.2, RFX4, RP11-162O14.2, GTSF1L,
C10orf120, SLFN14, OTX1, EZH2, AC133551.1, HSF2, HES4, HEMK2, LHX2, ANKRD18B, IL17RD, THAP9, DDX18P1, CDC25C, MARCKS, EFHB, AZIN2, RPL7P49, CIART, RP11-90P5.1, MPPED2, CCDC181, RSU1P3, NSUN4, RSPO1,
CCND2, CNTNAP2, CPAP, NOL9, HP1BP3, RP11-244K5.6, SRSF3, TRMT5, ZNF603P, HMGB1P17, STOX1, ETNK1, WDR35, PGAP1, RP11-526D8.7, PRDM16, CERS5, GGNBP1, PRM1, DACH1, RP11-98J23.1, SP8, KLHL28, FEZF1, ZNF286B,
AC074338.4, ZNF451, CREB1, U51561.1, RPL36AP39, PCDHA8, SLIT2, RP11-367E12.4, KNTC1, FBXO42, MAGEE2, SPATA31A3, WNT8B, C22orf15, RP11-437B10.1, RP3-509L4.3, CTB-50L17.2, AC004019.10, RP11-15B24.5, RP11-403F21.4, SPATA18, SAXO4, RP11-715J22.1, KRT18P18
